C17orf80
Homo sapiens, Enrichr library BioPlex 2017

Set type: proteins that physically interact with the named protein or belong to its complex
Resource: http://bioplex.hms.harvard.edu/

Genes (21):
- APBA3 (amyloid beta precursor protein binding family A member 3)
- ATP5F1D (ATP synthase F1 subunit delta)
- CD44 (CD44 molecule (IN blood group))
- CD79B (CD79b molecule)
- FAM131B (family with sequence similarity 131 member B)
- GLMP (glycosylated lysosomal membrane protein)
- HADHB (hydroxyacyl-CoA dehydrogenase trifunctional multienzyme complex subunit beta)
- HLA-DPA1 (major histocompatibility complex, class II, DP alpha 1)
- IL13RA2 (interleukin 13 receptor subunit alpha 2)
- KCNA5 (potassium voltage-gated channel subfamily A member 5)
- LRP1 (LDL receptor related protein 1)
- NIT1 (nitrilase 1)
- PLA2G10 (phospholipase A2 group X)
- PMEL (premelanosome protein)
- SLC39A12 (solute carrier family 39 member 12)
- SPACA1 (sperm acrosome associated 1)
- SUCLA2 (succinate-CoA ligase ADP-forming subunit beta)
- TCTN2 (tectonic family member 2)
- TM2D3 (TM2 domain containing 3)
- TOR1AIP2 (torsin 1A interacting protein 2)
- YBEY (ybeY metalloendoribonuclease)
